Organism: Homo sapiens
Source: Harmonizome dataset DISEASES Text-mining Gene-Disease Association Evidence Scores
Set type: disease
Association: gene-disease associations from automated text-mining of biomedical literature
Measurement: association by text-mining

Genes (41):
CD34, THAP3, VCAM1, ICAM1, UCN, NOS3, F5, PTGIR, PROM1, EDN2, SELE, F2, MICA, DYNLT1, APOC1, CXCL1, TGM4, SERPINE1, APOC2, BCS1L, MARS1, F3, MTHFR, HLA-A, PGF,
VEGFA, CD68, EDN3, SLC17A5, CDSN, SELP, KLK1, MMP3, PLAU, CSF3, SERPINC1, HGF, KLKB1, JAG1, SELL, CD79A

Gene set: thromboangiitis obliterans
OMIM mapping confirmed by DO. [LS]. (Human Disease Ontology, DOID_12918)
